D-lactate dehydrogenase (cytochrome) activity
Pseudomonas aeruginosa PAO1, Gene Ontology annotations

Catalysis of the reaction: (R)-lactate + 2 [Fe(III)cytochrome c] = 2 [Fe(II)cytochrome c] + 2 H+ + pyruvate.

Identifier: GO:0004458
Synonyms: (R)-lactate:ferricytochrome-c 2-oxidoreductase activity
Parent terms: is a oxidoreductase activity, acting on the CH-OH group of donors, cytochrome as acceptor; is a D-lactate dehydrogenase activity
Aspect: molecular function
Evidence codes: IBA biological aspect of ancestor

Genes annotated directly (1):
- PA4772 (ferredoxin): enables, IBA
